Gene set: outflow tract morphogenesis (GO:0003151)
Species: Danio rerio
Database: FishEnrichr library GO Biological Process GeneRIF Predicted zscore
Set type: genes predicted for the term from their co-expression with genes already linked to it

Genes (110):
tgfb2, hmcn2, fermt2, mmp14a, net1, kdm6ba, fbn3, dusp6, cdkl1, tnnt2a, aqp8a.1, rbm24a, flt1, yap1, mmp15b, gata6, col12a1a, popdc2, cep72, dnaaf4, heg1, ahr2, actn2b, nppa, adgra2,
ccdc80, smad1, cav1, igf2b, meis1b, mmp14b, slit3, rock2a, frem1b, myh10, myo1cb, tbx20, rhoua, ephb4b, kank3, efnb2b, igfbp6b, lamb1a, kdr, fn1a, trpv4, lrrc39, ldb3a, kcnh6a, crip2,
gata4, jam3b, gata5, unc45b, eng, daw1, aldh1a2, alcama, creb3l2, slc2a10, gna12a, wnt5b, zeb1b, fgf3, ephb4a, myo18ab, frem1a, drc4, cdh5, wwtr1, hspb7, vclb, popdc1, ehd1b, foxc1b,
myo1ea, il6st, tgfb3, msrb3, epas1b, col1a1b, ednraa, cdh2, col18a1a, itga5, tpm4a, plod1a, vgll4b, foxj1a, mical2a, krt8, amotl2a, foxc1a, nppb, inppl1a, kdrl, mcamb, sycp1, wls, rnf207b,
hspg2, mmp2, prdm5, ppp2r3a, msna, bmp10, mmp15a, gas6, tie1, tmem88a
